# ectoderm development

Organism: Danio rerio
Source: Gene Ontology annotations
Aspect: biological process
Evidence codes: IEA electronic annotation; IGI genetic interaction; IMP mutant phenotype; ISS sequence or structural similarity

The process whose specific outcome is the progression of the ectoderm over time, from its formation to the mature structure. In animal embryos, the ectoderm is the outer germ layer of the embryo, formed during gastrulation.

Genes annotated directly (7):
- amer2 (APC membrane recruitment protein 2): involved in, ISS
- cdh1 (cadherin 1, type 1, E-cadherin (epithelial)): acts upstream of or within, IMP PMID:15768401 | involved in, IEA
- cdh2 (cadherin 2, type 1, N-cadherin (neuronal)): acts upstream of or within, IMP PMID:18045497 | involved in, IEA
- ctnnb1 (catenin beta 1): acts upstream of or within, IGI with ZFIN:ZDB-MRPHLNO-060414-1, ZFIN:ZDB-MRPHLNO-060414-4 PMID:16510506
- pou5f3 (POU domain, class 5, transcription factor 3): acts upstream of or within, IMP PMID:11861475
- tdgf1 (teratocarcinoma-derived growth factor 1): acts upstream of or within, IMP PMID:14499649
- wnt8a (wingless-type MMTV integration site family, member 8a): acts upstream of or within, IMP PMID:11703928

Genes annotated directly: involved in, IEA (8):
- cdh15 (cadherin 15, type 1, M-cadherin (myotubule))
- cdh30 (cadherin 30)
- cdh13 (cadherin 13, H-cadherin (heart))
- si:busm1-71b9.3 (si:busm1-71b9.3)
- zmp:0000000625 (zmp:0000000625)
- si:dkey-30c15.12 (si:dkey-30c15.12)
- cdh28 (cadherin 28)
- cdh31 (cadherin 31)

Further genes annotated to more specific terms (1):
lhx1a

Identifier: GO:0007398
Parent terms: is a tissue development; is a animal gross anatomical part developmental process
Child terms with annotated genes: ectoderm formation (1)
